# graft-versus-host disease; longevity; spondyloarthropathies; aphthous stomatitis

Organism: Homo sapiens
Source: Harmonizome dataset GAD Gene-Disease Associations
Set type: disease
Association: gene-disease associations curated from genetic association studies
Measurement: genetic association by data aggregation from genome-wide association and other genetic association studies

disease cluster belonging to disease group immune (Genetic Association Database)

Genes (12):
- IL12A (interleukin 12A)
- IL1A (interleukin 1 alpha)
- TGFB1 (transforming growth factor beta 1)
- IL6 (interleukin 6)
- CTLA4 (cytotoxic T-lymphocyte associated protein 4)
- IL2 (interleukin 2)
- TNF (tumor necrosis factor)
- IL1B (interleukin 1 beta)
- IFNG (interferon gamma)
- IL10 (interleukin 10)
- IL1RN (interleukin 1 receptor antagonist)
- LTA (lymphotoxin alpha)
